Organism: Candida albicans SC5314
Source: Gene Ontology annotations
Aspect: biological process
Evidence codes: IDA direct assay; IMP mutant phenotype

Genes annotated directly (4):
- CGA1: acts upstream of or within, IDA PMID:36723430
- REP1 (Rep1p): acts upstream of or within, IDA PMID:36723430
- RTG1 (Rtg1p): acts upstream of or within, IMP PMID:27614020
- RTG3 (Rtg3p): acts upstream of or within, IMP PMID:27614020

GO term: positive regulation of transcription from RNA polymerase II promoter by galactose
Any process involving galactose that activates or increases the rate of transcription from an RNA polymerase II promoter.
Identifier: GO:0000435
Synonyms: up regulation of transcription from RNA polymerase II promoter by galactose; up-regulation of transcription from RNA polymerase II promoter by galactose; upregulation of transcription from RNA polymerase II promoter by galactose
Parent terms: is a positive regulation of transcription by galactose; is a regulation of transcription from RNA polymerase II promoter by galactose; is a carbon catabolite activation of transcription from RNA polymerase II promoter
